# positive regulation of cell growth (GO:0030307)

Organism: Danio rerio
Source: FishEnrichr library GO Biological Process GeneRIF Predicted zscore
Set type: genes predicted for the term from their co-expression with genes already linked to it

Genes (134):
acvr1l ahctf1 akap12b anln apela asb11 aspm asz1 atp2b1a aurka avd axin1 brca2 buc ca15b caprin2 ccnb1 ccnb2 ccnd1 ccne1 cdc25b cdh1 cdk2 cdk9 cdt1
chd7 chd8 cnot8 cnp ctcf ctnna1 ctsba cxcr4a cyp11a1.1 ddx27 ddx39ab desi2 dkc1 dnmt1 dtl dvl2 eif4ebp3l elavl1a epb41l5 epcam esco2 etv4 ezh2 fbl fgfr1a
foxh1 galnt3 gdf3 gdf9 gna13b gspt1l has2 hcfc1a hdac1 her5 hmmr id1 ippk irag2 jmjd6 kif11 llgl1 lmo7b lnx2b mapk14a med24 micall2a micall2b mid1ip1l mych
mylipa nanog ncapd2 ncaph ninl nipblb nucleolin pak4 pcna pias4a pip5k1aa plk1 plrg1 pnrc2 pou5f3 prmt6 prpf8 rab8a rac1a racgap1 rarab rbpja ror2 ryk sae1
sall4 sass6 slc16a1b slc16a3b slc25a25a slc43a1a smad5 smarca4a smyd5 snai1a snu13b snw1 sox11b sox19a sox19b sox3 sp5l ssrp1a stm tbp tbx16 tdgf1 tmprss4a top2a tor1
tp53 ttk uhrf1 unga vangl2 vgll4l vox vrtn znf574
